HP_FOCAL_DYSTONIA
Homo sapiens, MSigDB 2026.2.Hs, Human Phenotype Ontology

Focal dystonia. A type of dystonia that is localized to a specific part of the body. [https://orcid.org/0000-0002-0736-9199]

Exact source: HP:0004373

Members (160):
AARS1, ACTA1, AFG3L2, ALDH18A1, ALG9, ALS2, ANO3, AOPEP, ARX, ATN1, ATP13A2, ATP1A3, ATP5F1B, ATP5MC3, B3GALT6, BORCS8, C19orf12, CACNA1A, CASR, CDK10, CEP85L, CHD8, CHN1, CIZ1, COASY,
COL12A1, COL25A1, COL6A1, COL6A2, COL6A3, COLEC11, COX18, COX20, CP, CPLX1, CYP1B1, DCAF17, DDC, DONSON, DRD2, DRD5, ERLIN1, FGFR2, FGFR3, FLI1, FOXP2, FTL, FUS, GCH1, GDAP2,
GNA11, GNAL, GNAS, GNE, GRIK2, HEXB, HINT1, HK1, HPCA, HSPG2, IMPDH2, ITGA7, KCNA1, KCNC3, KCNJ10, KCNK3, KCNN2, KCTD17, KDM6B, KIF1C, KIF21A, KMT2B, LTBP2, MAFB, MAPT,
MECR, MYF5, MYOC, NAA10, NAXE, NDUFA6, NEK9, NGLY1, NKX6-2, NR4A2, PANK2, PARK7, PCGF2, PGBD5, PHLDB1, PHOX2A, PLA2G6, PLP1, PNKD, POLR1A, POLR1B, POLR1C, POLR1D, PRDX3, PRKAR1B,
PRKCG, PRKN, PRKRA, PRRT2, RAB3A, REEP1, RNF170, RNU2-2, ROBO3, SALL4, SCN8A, SCP2, SGCE, SIGMAR1, SLC19A3, SLC39A14, SLC6A3, SORD, SOX10, SPG11, SPTBN1, SPTLC1, SPTLC2, STARD7, STX16,
SUPT16H, SYNE1, SYNGAP1, TACSTD2, TAF1, TARDBP, TBC1D24, TBP, TCOF1, TEK, TGFB2, TGM6, TH, THAP1, TIMM8A, TMEM151A, TOR1A, TRMT2B, TRPM3, TRPV4, TSPOAP1, TUBA1A, TUBB2B, TUBB3, TUBB4A,
TWIST1, UBAP2L, UBQLN2, UGGT1, VAC14, VPS11, VPS13A, VPS13D, VPS16, ZNF142
